Organism: Mus musculus
Source: MSigDB 2026.2.Mm, WikiPathways

Members (13):
- Notch1 (notch 1)
- Hif1an (hypoxia-inducible factor 1, alpha subunit inhibitor)
- Cdkn1a (cyclin dependent kinase inhibitor 1A)
- Myog (myogenin)
- Mapk14 (mitogen-activated protein kinase 14)
- Hif1a (hypoxia inducible factor 1, alpha subunit)
- Myf6 (myogenic factor 6)
- Vegfa (vascular endothelial growth factor A)
- Cdkn1b (cyclin dependent kinase inhibitor 1B)
- Bhlhe40 (basic helix-loop-helix family, member e40)
- Egln1 (egl-9 family hypoxia-inducible factor 1)
- Myh1 (myosin, heavy polypeptide 1, skeletal muscle, adult)
- Myf5 (myogenic factor 5)

Gene list: WP_HYPOXIA_DEPENDENT_DIFFERENTIATION_OF_MYOBLASTS
Hypoxia dependent differentiation of myoblasts
Exact source: WP5025
